GO term: positive regulation of potassium ion import across plasma membrane
Species: Arabidopsis thaliana
Database: Gene Ontology annotations
Description: Any process that activates or increases the frequency, rate or extent of potassium ion import across the plasma membrane.
Identifier: GO:1903288
Synonyms: positive regulation of potassium import; positive regulation of potassium ion uptake; up regulation of potassium import; up regulation of potassium ion import; up regulation of potassium ion uptake; up-regulation of potassium import
Parent terms: is a positive regulation of potassium ion transmembrane transport; is a regulation of potassium ion import
Regulates: positively regulates potassium ion import across plasma membrane
Aspect: biological process
Evidence codes: IMP mutant phenotype

Genes annotated directly (1):
- ARF2 (auxin response factor 2): acts upstream of or within, IMP PMID:27895227
